Organism: Homo sapiens
Source: Harmonizome
Statements describing functions of genes distilled from biomedical publications

stomatocytosis: ABCG5, PIEZO1, RHAG, STOM
  The presence of erythrocytes with a mouth-shaped (stoma) area of central pallor on peripheral blood smear. (Human Phenotype Ontology, HP_0004446)
mirna124a: MIR124-1, MIR34A
pg12d: HRAS, KRAS
cauda: CRISP3, EWSR1, FSHR, VDR, WT1
psite: ACHE, MT-TM
xiiib: CFHR5, F13A1, F13B
cnot3: CNOT1, CNOT2, CNOT3, LAIR2, PRPF31
  CCR4-NOT transcription complex, subunit 3.  (NCBI Entrez Gene Database, 4849)
today: ACKR2, F5, MYO6, PROC
circumscriptum: FLT4, VEGFC
passed: BMPR2, FCER1G, HBB
circling: PCDH15, TMIE
  repeated movement in a circle; often associated with inner ear defects (Mammalian Phenotype Ontology, MP_0001394)
gravidarum: ADA, CGB3, GHRL, PAPPA, PON1, TNF
enchondroma: ADAM28, IDH1, IDH2
  A solitary, benign, intramedullary cartilage tumor that is often found in the short tubular bones of the hands and feet, distal femur, and proximal humerus. (Human Phenotype Ontology, HP_0030038)
pp5associated: MAPK1, MAPK3
mir193b365: MIR193B, MIR365A, MIR365B
r3h: IGHMBP2, PARN
caroli: GLIS2, WDR19
benzbromarone: CYP2C9, EYA3
physician: BAP1, NPPB
afebrile: ADGRV1, KCNQ2, TIMP1
pseudohypoparathyroidism: GNAS, STX16, TRH
  OMIM mapping confirmed by DO. [SN]. (Human Disease Ontology, DOID_4184)
striae: COCH, SLC4A11
fisetin: CXCL8, MTOR, NFKB1, RPS6KB1, TNF, TP53
  A 7-hydroxyflavonol with additional hydroxy groups at positions 3, 3' and 4'. (Chemical Entities of Biological Interest Ontology, CHEBI_42567)
myxopapillary: GFAP, SNCG
mkk1: MAP2K1, MAP2K4, MAP3K1, MAPK1, MAPK3
rtkn2: NFKBIE, RTKN2
  rhotekin 2.  (NCBI Entrez Gene Database, 219790)
gastroparesis: ANO1, FAS, GIP, NOS1, PDGFRA
pp2ceta2: IKBKB, NFKB1, PPM1M
heterotrimerization: COL9A1, HSF1, HSF2
mir193a5p: ERBB4, MIR193A, PIK3R3, RPS6KB2, SMARCB1

Collection: GeneRIF Biological Term Annotations
